Disease: spondyloepimetaphyseal dysplasia
Species: Saccharomyces cerevisiae S288C
Database: Alliance of Genome Resources disease annotations
Description: An osteochondrodysplasia that results in abnormalities of bone growth located in vertebral column, located in epiphysis, located in metaphysis.
Identifier: DOID:0080027
Synonyms: SPONDYLO-EPI-(META)-PHYSEAL DYSPLASIA
Parent terms: is a spinal disease; is a osteochondrodysplasia
Child terms with annotated genes: spondyloepimetaphyseal dysplasia, Pakistani type (2); hyposulfatemia with skeletal dysplasia (3); anauxetic dysplasia (1); Dyggve-Melchior-Clausen disease (1); metatropic dysplasia (1); spondyloepimetaphyseal dysplasia with joint laxity (1)
Evidence codes: IEA electronic annotation

Associated genes (3):
- PSD1 (phosphatidylserine decarboxylase 1): implicated via orthology, IEA based on PISD (Hsa)
- RPL13A (60S ribosomal protein eL13 RPL13A): implicated via orthology, IEA based on RPL13 (Hsa)
- RPL13B (60S ribosomal protein eL13 RPL13B): implicated via orthology, IEA based on RPL13 (Hsa)

Further genes annotated to more specific terms (9):
- MET14 (adenylyl-sulfate kinase)
- MET3 (sulfate adenylyltransferase)
- PHO87 (SPX domain-containing inorganic phosphate transporter)
- PHO90 (SPX domain-containing inorganic phosphate transporter)
- PHO91 (Pho91p)
- POP1 (ribonuclease P/MRP protein subunit POP1)
- SEC15 (Rab GTPase-binding exocyst subunit SEC15)
- SEC4 (Rab family GTPase SEC4)
- YVC1 (Yvc1p)
